Gene group: Scyl pseudokinases (SCYL)
Species: Drosophila melanogaster
Database: FlyBase gene groups
Identifier: FBgg0000249
Parent terms: subgroup of Pseudokinases (PSEUK)

Members (4):
CG1344, CG1951, bma, yata
